Organism: Rattus norvegicus
Source: Rat Genome Database disease ontology annotations
Evidence codes: ISO sequence orthology

Genes annotated directly (1):
- Fto (FTO, alpha-ketoglutarate dependent dioxygenase): ISO PMID:30408245

Disease: heart transplant rejection
This is a body's response in rejecting a heart transplant. The immune system sees the donor heart as a foreign object and mounts an attack of the donor heart.
Identifier: DOID:9005298
Parent terms: is a Transplant Rejection
